Organism: Homo sapiens
Source: Enrichr library BioPlex 2017
Set type: proteins that physically interact with the named protein or belong to its complex
Resource: http://bioplex.hms.harvard.edu/

Genes (18):
ACTL6A, ACTL6B, ARID1A, ARID1B, BCL7A, BCL7B, BCL7C, SMARCA2, SMARCA4, SMARCB1, SMARCC1, SMARCC2, SMARCD1, SMARCD2, SMARCD3, SMARCE1, SS18, SS18L1

Set: DPF2
